GO term: protein localization to cell division site
Species: Candidozyma auris
Database: Gene Ontology annotations
Description: A cellular protein localization process in which a protein is transported to, or maintained at, the site of cell division.
Identifier: GO:0072741
Synonyms: protein localisation to cell division site
Parent terms: is a intracellular protein localization
Child terms with annotated genes: protein localization to actomyosin contractile ring (1)
Aspect: biological process
Evidence codes: IEA electronic annotation

Genes annotated directly (1):
- B9J08_002053: acts upstream of or within, IEA

Further genes annotated to more specific terms (1):
- B9J08_004138
